GOCC_NUCLEOSOME
Mus musculus, MSigDB 2026.2.Mm, GO cellular component

nucleosome

Exact source: GO:0000786

Members (101):
Actb, Actl6a, Actr6, Brd8, Cenpa, Dmap1, Ep400, Epc1, Epc2, Glyr1, H1f0, H1f1, H1f10, H1f2, H1f3, H1f4, H1f5, H1f6, H1f8, H1f9, H2ab1, H2ab2, H2ab3, H2ac1, H2ac10,
H2ac11, H2ac12, H2ac13, H2ac15, H2ac20, H2ac21, H2ac22, H2ac23, H2ac24, H2ac25, H2ac4, H2ac6, H2ac7, H2ac8, H2aj, H2al1a, H2al1b, H2al1e, H2al1j, H2al1k, H2al1m, H2al1n, H2al1o, H2al2a, H2ap,
H2ax, H2az1, H2az2, H2bc1, H2bc12, H2bc14, H2bc18, H2bc21, H2bc22, H2bc26, H2bc27, H2bc3, H2bc9, H2bl1, H2bw2, H3c1, H3c13, H3f3c, H3f4, H4c1, Hp1bp3, Ing3, Irf4, Kat5, Kat6a,
Kat6b, Kdm1b, Macroh2a1, Macroh2a2, Mbtd1, Meaf6, Morf4l1, Morf4l2, Mphosph8, Mrgbp, Noc2l, Prm1, Ruvbl1, Ruvbl2, Shprh, Slf1, Sphk2, Srcap, Tcf3, Tgm2, Tnp1, Tnp2, Trrap, Vps72, Yeats4,
Znhit1
